# Coffin-Lowry syndrome

Organism: Drosophila melanogaster
Source: Alliance of Genome Resources disease annotations
Evidence codes: IEA electronic annotation

A syndrome that is characterized by skeletal malformations, growth retardation, hearing deficit, paroxysmal movement disorders, and cognitive impairment in affected males and some carrier females, and has material basis in mutation in the RSK2 gene on chromosome Xp22.

Associated genes (1):
- S6kII (Ribosomal protein S6 kinase II): implicated, CEA (P{?lacW}S6kII<ign-Δ58-1>) PMID:26398944 | implicated via orthology, IEA based on RPS6KA3 (Hsa), Rps6ka3 (Mmu)

Identifier: DOID:3783
Synonyms: CLS; Coffin syndrome; mental retardation with osteocartilaginous abnormalities
Parent terms: is a X-linked dominant disease; is a syndrome; is a X-Linked Intellectual Developmental Disorders
